# central nervous system myelination

Organism: Homo sapiens
Source: Harmonizome dataset GO Biological Process Annotations 2015
Set type: biological process

The process in which neuronal axons and dendrites become coated with a segmented lipid-rich sheath (myelin) to enable faster and more energetically efficient conduction of electrical impulses. The sheath is formed by the cell membranes of oligodendrocytes in the central nervous system. Adjacent myelin segments are separated by a non-myelinated stretch of axon called a node of Ranvier. (Gene Ontology, GO_0022010)

Genes (9):
FGFR3, MYRF, KCNJ10, CNTN2, PLP1, NKX6-2, HES5, ID4, ASPA

Link: http://amigo.geneontology.org/amigo/term/GO:0022010
